Organism: Homo sapiens
Source: Harmonizome dataset DISEASES Text-mining Gene-Disease Association Evidence Scores
Set type: disease
Association: gene-disease associations from automated text-mining of biomedical literature
Measurement: association by text-mining

Genes (61):
PTEN, KLLN, TNS1, LYPD1, BMPR1A, BRCA1, BRCA2, STK11, AKT1, DNAJC6, STK11IP, MINPP1, SDHD, SMAD4, SDHB, GDF10, RASAL1, PRKAR1A, TP53, RET, GGTLC2, TSC2, MTOR, SDHC, CHEK2,
PAPSS2, STRADA, TCF4, PTPN12, PTPRD, CHRD, PAFAH1B1, NF1, POLD1, SPRED1, PTPN3, RELN, MUTYH, PTPN11, MIR19A, MEN1, L1CAM, LPIN1, PIK3CA, GJA5, DCX, THEM4, NEDD4, CXCL14, RHEB,
USF2, FLNA, PGLS, CALCA, CAV2, EFNB2, CLEC2A, PMS1, PIK3CG, PALB2, CYLD

Gene list: cowden disease
An autosomal dominant disease characterized by multiple noncancerous, tumor-like growths (hamartomas) and an increased risk of certain forms of cancer, especially breast, thyroid and endometrium. It is caused by mutations in the PTEN, SDHB, SDHD and KLLN genes. (Human Disease Ontology, DOID_6457)
